Phenotype: absent cochlear modiolus
Species: Mus musculus
Database: Mouse Genome Informatics, Mammalian Phenotype annotations of single-gene genotypes
Description: absence of the central cone shaped core of spongy bone about which turns the spiral canal
Identifier: MP:0003226
Parent terms: is a abnormal cochlear modiolus morphology

Genes whose perturbation gives this phenotype (1):
- Foxi1 (forkhead box I1): Foxi1<tm1Sven>/Foxi1<tm1Sven> PMID:12642503
